Organism: Homo sapiens
Source: ChEA3 tissue library, innate immunity
Content: genes co-expressed with the factor in samples of this tissue

Co-expressed genes (300):
YTHDF1 YTHDC1 CDK11B NPIPP1 RP11-231C14.4 CHD2 SFPQ CRY1 HNRNPH3 CUL3 HPX SPPL3 TMEM81 EIF3A AMH PAF1 ALS2 HNRNPM ZC3H18 METAP2 OVGP1 INPP5A GNL1 ESF1 POLR2A
ELOVL4 SAFB TSC1 REM2 NUCLEOLIN RSRC2 BRD1 RSPH4A DUSP8 TINCR SLC6A15 KRTAP5-1 KRTAP5-2 OTUD3 POFUT2 TNRC6C TRA2A ANKRD11 PPP1R3F CCNL2 CH17-5A7.1 CSNK1D PHF24 PLK2 RAB22A
HNRNPH1 NAT16 DNAH10 CAVIN4 PPIG PNN RBM24 BOD1 BPTF CDK11A TBC1D15 YJEFN3 TTC36 RRN3 FAM168B NPIPB3 KCTD8 ZCCHC14 ING5 CTD-2666L21.1 MATCAP2 SLC8A2 TOB2 DMPK LUC7L3
PARD6G LVRN PCDHAC1 SEC62 CFAP53 RP11-1212A22.4 AC019097.7 RAI2 MARK3 LMTK2 CAMSAP3 KIAA0753 LUC7L LUC7L2 NPY1R CIART ACAP3 FUBP3 ZNF300 ACOT12 TRIM3 TNXB SLTM ZNF322 HRK
FAM133B WDR19 KMT5B JMY NUTM2F LRRC66 ARHGAP12 AFF4 QRICH2 ANKRD31 GOLGA6A EIF4A2 SNIP1 CCDC181 SNRNP70 PCDHA12 TACR3 RP11-104H15.12 SUPT5H ELAVL3 AC138969.4 UBE2O LRRC37B NAALAD2 ZNG1F
SLC25A31 MAP7D2 KLHL24 ATG14 MEX3B YBX1P2 ZNF622 RP11-2C24.5 SNAPC1 GAGE10 DDX3Y HMGB1P20 MAPK8IP2 RP11-35N6.6 UBXN1 ARMH4 GET4 USP31 RGPD1 PPIL4 PCDH19 IRX5 FNDC7 RABGAP1 TARDBP
CFAP210 SPART GTF2IRD1 TNFRSF10D TRIM75 CC2D2A MRPS31P2 PRRT1 NPM1 PTBP2 C1orf116 RIPPLY2 MIB2 CEP162 TMEM151B SH3BGRL2 EFNA3 CFAP43 HNRNPCP1 RPS15AP36 GJC2 RSF1 AKAP8L AXIN1 SRRT
KDM5B GID8 PTP4A2P1 HSPA12A BCRP3 EPHA4 TCEAL7 ADGRV1 DYRK1A ABCF1 TCEAL9 SCN8A OOSP1 ZMYM2 CFAP20 ZIM2 WLS PSMC3IP TSC22D2 DNAJA1 FXR1 DNAJB2 THOC1 KIDINS220 ARL5AP3
PPFIA3 GPR62 GDI1 CNTROB GKAP1 SS18L1 GOLGA6B USP7 ZDBF2 STRN3 YTHDF3 ZNF432 HSD11B2 KAT6A HSPA4 WASHC2A ATXN2 EFNA2 RNF40 RHBDL1 DONSON MTMR7 CELF6 ARGLU1 DYNLL2
AURKC SLC6A8 CEP95 MEX3C EN2 SFSWAP AXIN2 EDA2R CDR1 MFAP1 MKRN3 RIMKLB YLPM1 TERF2IP TIAL1 VWA3A FGF2 AC244489.1 ZNF337 SMC3 ZNF777 SCAND3 CYTH2 PUM1 PIWIL2
MEX3D TAF7 ATF7IP UNCX C2orf66 DNAJC6 PPM1AP1 ZNF326 RBM5 SREK1 UBFD1 PPP4R3A FGF18 YWHAE FBXW7 FAM3C FBXO3 PRKRIP1 KCNT2 YBX2 CYP2U1 SPTBN4 KCNJ4 ZNRF3 INTS2
TAF15 SAMD8 FAM184A STK11 RP11-175I6.1 PELP1 IRS1 EPHB3 MACO1 WASHC2C BRF1 SRRM3 BAAT CADM2 GRID1 TRIM24 KANSL1 CLIP2 NPTX2 KHDRBS3 EIF3J HSFY3P CIRBP TRIM64EP PCDHA11

Transcription factor: SAFB2 (scaffold attachment factor B2)
